mitochondrial complex V (ATP synthase) deficiency nuclear type 1
Xenopus laevis, Alliance of Genome Resources disease annotations

A mitochondrial complex V (ATP synthase) deficiency that has material basis in mutation in the ATPAF2 gene on chromosome 17p11.

Identifier: DOID:0050768
Synonyms: ATPAF2-related condition; MC5DN1; mitochondrial complex V (ATP synthase) deficiency, ATPAF2 type
Parent terms: is a mitochondrial complex V (ATP synthase) deficiency
Evidence codes: IEA electronic annotation

Associated genes (2):
- atpaf2.L (ATP synthase mitochondrial F1 complex assembly factor 2 L homeolog): implicated via orthology, IEA based on ATPAF2 (Hsa)
- atpaf2.S (ATP synthase mitochondrial F1 complex assembly factor 2 S homeolog): implicated via orthology, IEA based on ATPAF2 (Hsa)
